# dof45 binding targets (part 2 of 3)

Organism: Arabidopsis thaliana
Source: Plant Cistrome DAP-seq (O'Malley et al. 2016)
Assay: DAP-seq on native, methylated leaf genomic DNA
Peaks: 24304
Target rule: peak summit from 1,000 bp upstream to 200 bp downstream of the gene start

Genes with a peak near their start, continued:
AT1G01240, ATBFRUCT1, AT1G34320, AT4G10925, CSP3, AT3G60290, HVA22D, AT3G46690, DREB2C, AT1G65342, AT2G19850, RLP23, GulLO4, AT5G65520, AT4G27595, SK14, AT4G14450, AT5G46010, ATXRCC1, AT3G48510, FRS12, AT3G46680, TPPH, AT1G19340, AT3G57600,
AT5G43680, BSL2, MKK6, LCR31, AT1G07476, SYP72, RLP24, AT3G61310, MIR157a, ASP4, AT3G44783, SULTR3;4, DBP1, AT3G26950, AT5G50290, BBX14, AT3G11773, AT4G09950, AT5G22600, AT4G19060, CXE12, AT3G60260, RKP, AT3G44240, PP2-A10,
RABA5E, AT4G18422, OFP16, AT5G46960, ABCC5, AT2G35155, HB27, IRE1-1, SK7, ACBP2, RGF3, AT1G65160, AT3G63233, RTFL8, NAC2, AT2G39950, AT5G18310, APO4, AT1G17570, AT1G72720, SBP2, SARK, AT5G03795, AT5G44440, SIRANBP,
AT1G51570, AT1G75260, AT1G72110, AT1G50325, AT3G54570, SEX1, AT1G24210, AT4G19630, AT3G57930, AT1G50020, ARCK1, NAC073, AT3G28958, AT3G26350, NCS1, AT2G28120, AT2G21210, AT1G69825, AT1G49245, AT5G63100, MYB105, ATDAD1, SVR7, AT1G06690, HB33,
AT4G13840, CHX24, AT5G38320, LSH2, AT5G25280, CYCT1;1, AT5G48200, ORC3, AT3G54680, AT3G14075, SPL, AT5G42360, AT5G19870, EC1.4, AT5G61560, CYP98A9, AT5G18490, PUM17, AT4G34600, AT2G33520, AT1G47317, AT3G02910, YSL3, AT4G17360, AT2G05270,
AT2G30362, AT5G59000, AT5G61445, AT2G14440, AT4G18150, SYP31, AT3G21770, AT1G16680, AT5G38570, CYP71B8, HAI1, AT4G39860, AT5G23360, MKS1, AT4G32800, AT2G40360, AT2G19300, AT5G67550, PXY, AT5G16360, ABCB27, AT4G16030, AT5G49530, PLDDELTA, AT1G15670,
PKT3, AT1G67640, OFP18, AT1G15850, STY17, AT3G02330, AT5G22530, NPC2, AT3G05320, GLX1, AT5G18130, GSTU23, AT1G02470, ATL4H, AT2G35580, AT4G16141, AT5G56075, DXR, AT5G16720, AT2G20515, CRK18, RIC7, AT1G65483, AT3G17265, AT3G32130,
AT1G17610, AT1G29980, AT1G25500, SKIP2, ARA-2, AT5G44150, AT5G66560, AT5G66050, AT3G45080, AT2G30540, AT1G51200, Cand1, RGF2, CRR4, AT1G60680, AR401, HDA05, RABB1C, AT1G29951, AT2G44660, BEN1, SINAT2, ROS4, UBP21, AT1G04340,
ESE1, AT1G29380, FUS3, AT5G06685, AT1G17600, AT2G35736, AT3G47130, PAD3, LDA, FMA, AT5G28910, AlaAT1, AT3G30230, ASA1, AT5G26848, CASP, AT3G51370, AT3G43250, CYP72C1, pPLAIIIbeta, GLB1, PEX3-1, J20, TCH4, AT2G39860,
AT5G05200, AT5G60630, AT3G27340, AT2G28310, HAP8, AT5G42053, AT2G20142, AT4G23530, AT5G44770, AT1G27250, AT5G45973, AT3G44090, AT1G34030, AT1G05640, SCPL32, AP4.3A, G2484-1, FLC, AUG4, AT5G13970, AT5G40520, AT4G02200, AT1G70944, AT2G19572, AT3G60690,
AT3G54410, AT1G11170, AT3G47200, TPR2, AT2G42100, AT4G37660, RLP19, AT4G10630, HA11, AT1G01390, AT3G11370, HEC3, CYP77B1, AT2G23450, AT3G13630, AT5G53680, AT5G37310, ATHB-15, AT1G78865, AT5G53810, SCL1, AT4G14480, AT5G14900, AT3G28330, AT5G47740,
AT1G03220, ABI2, AT2G13450, AT1G55475, MLO10, AT1G78880, AT5G19700, UBC3, AT1G52750, ROC1, AT5G53820, AT4G18840, TOC34, UGT78D2, AT1G72140, AT5G60966, NAC046, AT2G32280, PUM2, AT1G67120, AT1G02610, AT4G04650, AT3G15740, TIR1, AT1G33710,
RRP41L, AT5G49690, CHIL, AT5G05220, SAHH2, NET1A, AT3G32036, AT4G27480, SSP5, AT3G24610, AT1G25472, AT1G22830, AT2G40110, AT1G32860, AT3G06590, EMB3123, PP2-B5, AT5G11850, AT2G47740, AT3G07790, FTIP1, AT1G27900, ELF4, MIR395a, AT5G56200,
EMB2765, AT3G61825, LDL3, AT5G57840, PP2A-1, PnsB1, GASA3, AT3G47400, AT3G02480, ROPGEF10, VGDH2, ATBET12, MES10, HAB1, AT4G00250, AT3G55430, AT1G23530, AT4G26675, AT3G52480, AT4G24050, AT1G26610, AT1G21528, AT3G44440, AT5G48470, AT5G43230,
AT1G27595, AT1G50750, AT1G69860, GATA14, AT5G38340, AT1G77910, AT4G28650, AT2G28580, AT5G14970, NF-YC11, TTN1, SQS1, AT4G07524, VLN3, AT2G20620, AT1G17500, AT4G28420, AT1G11960, MES17, ATB BETA, FLD, AT2G05580, WRKY20, FOLK, AT5G41690,
GB2, AT3G25750, AT5G27890, AT5G28262, AT4G13330, AT1G66490, AT1G20910, AT1G03670, PFK7, AT1G54240, AT4G23590, UDG4, LOG1, emb2742, MAP3KA, HCT, AT3G28700, AT5G02330, AT1G18265, AT1G24090, MSH5, AT3G58380, AT5G51150, AT3G18500, AT1G80245,
CGLD27, AT5G50410, SHR, AT1G14345, SULTR4;1, AT2G04675, YAB2, RAB1A, ERD7, AT3G11000, UMAMIT4, AT4G11170, AT1G16870, AT3G55677, Rap2.6L, GATA26, AT1G24030, AT2G34110, AT1G16520, AT4G17960, TOC75-IV, AT5G10190, AT1G24388, AT4G33830, AT2G30940,
AT1G70470, AT3G27040, AT3G19370, AT3G25130, AT4G20820, AT2G30220, AT4G17505, SQS2, AtIPCS1, CID4, NAT8, AT2G46900, AT3G13310, AT3G32040, ERF104, CYP86A2, AT4G16748, AT1G23450, AT1G26558, EBS, AT4G27585, AT1G66070, AT4G36520, AT3G14780, LCR27,
HCEF1, AT5G43790, AT1G52320, AT5G16110, AT5G38170, AT5G43745, AT3G19460, AT1G74010, MGT5, RPE, AT1G48900, AT4G30020, EIN2, IQD13, PP2-A5, AT1G33250, AT1G42440, AT5G39785, AT3G14410, AT2G02520, AT1G62880, AGL54, AT2G40400, AT1G15180, MES5,
AT4G28410, AT4G38825, SKU5, AT2G24390, AT5G12190, AT3G21540, RTFL10, AT5G15880, AT4G04750, AT5G36260, AT2G03740, AT2G24480, AT4G29033, GL3, LCR66, AT1G18770, AT1G06148, AT3G09160, NCRK, ALMT9, AT4G03120, AT5G06610, AT3G02740, ABCC4, TIC21,
AT5G62080, WPP1, AT2G25650, SUVR4, AT4G20770, AT2G25920, AT1G43624, AT5G51360, AT3G62530, AGP27, AT1G05675, UNE10, AT5G52700, NAC032, AT4G32930, AT1G19330, SETH6, AT4G10410, CalS7, RPL18, PGR3, AT4G04953, EXT12, AT2G40560, PRA1.B6,
AT2G30450, ECT3, AT4G02540, AT1G28375, CHX12, HTB2, AT1G53023, AT3G04732, AT2G28810, AT5G22791, AT1G70960, AT2G16360, AT2G05360, LETM1, CP31B, AT4G15930, CSLD2, AT4G15270, AT4G29103, AT3G53190, NAKR1, AT1G64290, AT1G67050, WIH1, ACA1,
AT3G56810, AT1G06020, PSY1R, TBL42, AT5G28920, EMB1467, AT1G51645, AT1G10050, AT4G24420, AT3G54925, PTB3, AT5G59460, CID5, AT5G59732, AT1G66020, AT1G49100, AT3G52800, AT4G35720, HRS1, UBC35, NRPB3, AT4G24015, AT5G01740, AT3G11230, WAVH1,
AT5G55750, PP2-B11, AT1G72141, AT5G52270, ARF23, AT1G54680, MEKK1, AT1G27752, AT3G05940, PG2, AT2G34240, AT1G55960, AT5G18950, LCR40, AT3G32160, UGT89B1, DEL1, MAPKKK5, SPX2, AT1G28750, AT5G03480, AT1G29952, AT5G43390, AT4G31010, AGAL1,
CLE17, LGO, AT3G59020, AT2G34730, AT5G35603, NodGS, AT1G75710, AT4G39470, AT5G65440, TBL1, AT4G04320, AT3G15970, AT3G53850, AT3G47250, AT1G36622, AT2G24060, AT4G09620, AT2G20722, AT5G05010, Iqd4, AT2G01680, AT5G41740, CYP86A4, AT3G49142, SCAB1,
MAP70-5, PAO2, OFP17, AT1G26550, MYB50, UGT74D1, AT1G34040, AT1G76405, MSRB6, MMT, ABCG3, ERD4, AT5G51590, SIGA, MYB7, AT5G03440, AT3G06340, AT5G52070, AT2G34590, AGL56, AT1G04350, ALDH12A1, FBH2, HDA6, AT2G42140,
SWI2, Hrd1B, Nek7, AT3G05830, XXT4, AT1G13485, AT1G71690, AT3G27050, AT1G60900, EXL7, RIC6, AT1G59835, AT5G20610, nPAP, AT5G52010, TCP3, PAA1, GGPS1, AT1G71700, AT3G45810, AT4G11970, AT5G47435, AT1G54440, AT3G07710, AT5G57910,
AT1G50570, AT5G39090, AT5G18980, AT5G48220, AT2G46230, SSL3, AT5G07020, CYCA1;2, PHV, WRKY42, AT1G08710, NF-YC8, AT3G58320, AT4G24565, AT4G29450, TRM30, HOL1, AT5G10040, AT1G61060, AT2G47390, LBD39, PUX4, AT5G54210, AT5G13980, AT1G02540,
ACT9, PAP2, AT5G18500, SOL1, AT2G31390, AT4G26210, AT2G20595, GLR2.9, HCF109, AT4G23520, AT4G31000, WRKY8, PHT4;3, AT1G52460, AT1G72800, AT3G05545, AT2G32030, MLP423, AMY3, UBL5, AT2G39870, AT5G62780, AT3G21080, GLYR1, AT1G09980,
ATECP31, AT3G07320, AT1G18210, UXS3, PRA1.G2, AT4G02325, WRKY25, AT1G77150, AT4G29110, AT5G62360, FKBP15-2, AT1G44790, AT1G08760, ROXY1, AT2G23890, SK4, AT5G19060, AT1G78860, ELO3, AT5G41500, CDC20.3, PIP5K2, CARA, BON3, AT4G32600,
AT5G26090, HDG10, AT1G55615, AT5G05090, AT1G20750, AT5G41761, CDC20.5, AT4G10750, LPPepsilon2, GR1, AT5G57123, AT1G02320, AT3G13000, AT1G64355, AT5G39250, HMGB3, ZIF1, AT1G56612, AT2G26882, AT1G79470, AT1G75060, AT4G18030, UGT72B3, CYP71A14, ARI5,
GSTU22, AT5G07820, AT1G69460, AT4G40045, AT3G06410, AT1G22720, AT1G77060, AT3G03010, AT5G46650, APY1, AT1G64100, CSLA14, ROPGEF8, HK1, AT2G24280, AT5G45200, AT5G46810, AT3G06760, AT2G01422, AT5G59105, AT3G26747, ICDH, MAP2B, UGT71B1, BGLU40,
SPA3, AT1G63206, ABCA11, AT5G17233, RTFL3, PFA-DSP1, MES7, AT4G38050, MYB20, BRCA2B, AT4G31985, AT5G15710, AT1G45150, AT4G00940, AT3G01920, AT3G58310, AT1G18290, AIR3, XRI1, AT1G34010, AT5G12890, NF-YC6, AT5G48630, AT2G23321, AT2G37910,
REV1, AT5G60470, UBP11, AT5G27810, AT1G30660, APC8, AT1G06880, AT1G54775, PUB43, AT5G15948, IDL1, ARL, AT2G14900, ERD15, SCL30, AT5G48500, AT3G17155, AT5G53486, AT4G36580, AT5G21090, AT4G37220, AT4G10390, AT5G10980, GSTT2, AT1G07680,
CDS4, AT1G14480, AT1G01305, AT3G09800, AT4G23370, AT1G14630, AT5G46080, EBS3, SDR1, AT1G36920, AT2G01370, AT5G20181, NTRC, AGD1, HA9, RSH2, AT1G01250, AT2G03750, AT4G39840, AT3G26470, CEL3, AT1G63580, AT5G41770, SP1L2, AT5G13810,
AT4G32030, AT3G08610, VAMP724, CAT2, MBR2, AT5G62560, AT1G16940, BLH6, AT5G60142, AT3G06125, SKS1, AT3G33530, CUC3, BG_PPAP, AT5G27510, AT5G03750, AT5G14940, BEH3, MEE15, VHA-E2, AT1G73780, MDAR4, AT3G54802, AT1G36925, AT2G03821,
AT5G02760, AT5G59790, FUR1, PAG1, AT4G21880, AT3G07115, AT2G18770, AT2G25480, HIT3, CLE14, AT1G05520, AT1G76250, ARP9, AGL89, AT5G51650, AT3G07760, AT4G17565, AT3G51950, MSR1, RABA1i, KAC2, AT1G36070, AT2G38250, AT5G01365, AT2G21550,
AT4G28290, TLP-3, CPK28, AT1G62320, AZG2, AT3G42860, ADS2, AT1G36980, PECT1, EMB1030, AT1G10610, MTO3, AT5G15660, GAI, AT1G64370, AT2G01460, PBB2, ATCES1, SAD1, AT3G06778, AT3G19790, MIR397a, NAC024, AT2G26030, AT3G54120,
CIB1, AT1G53030, AT1G49210, AT5G67090, FAB1C, AT1G68500, AT5G18990, SRF6, AT1G30972, AT3G58880, CHR4, AT4G37445, AT3G56370, AT1G51823, bZIP, AT5G46874, AT5G11470, AT2G14692, HIS4, PRPS20, AT2G18860, AT3G03550, AT3G02360, FRUCT5, AT1G06475,
4CL1, AT4G13590, PIP2A, AT3G42830, SIM, AL6, AT2G38920, AT4G33960, SDG29, AT2G32710, AT5G03905, AT1G15490, AT2G13720, AT1G12423, AT5G27220, SRF1, MIR396b, AT1G23560, AT3G27590, F8H, APG3, AT1G61105, AT5G59660, AT1G02074, AT1G06560,
COI1, AT4G38380, AT-HSFA7B, AT1G22490, APT4, AT4G08868, AT2G23672, HON5, AT3G22800, AT1G67850, AT3G52285, CAD1, PGI1, PIE1, AT1G50603, AT1G24250, AT3G29797, AT3G14205, AT4G24110, AT5G35970, AT1G68400, AT5G49470, AT1G12930, AT5G14510, AT5G34882,
NAGS2, AT5G56060, CML11, CYP79C2, AT4G26582, SPPL4, AT1G18773, RPT5B, AGL15, IDD12, AT5G55620, CKS, AT3G57940, TAPX, NRPD2A, AT4G28770, SK20, AT2G37110, AT1G46840, AT5G46220, NAT7, AT5G14480, AT1G78500, AT1G67720, AT4G06688,
AT1G61760, CYP84A4, AT5G47020, AT4G26020, AT1G80540, AT2G16230, AT3G12050, AT3G55890, Tic20-V, BAP2, GLN1;4, XTH11, AT1G22630, AT5G40855, CDKB2;2, AT2G21300, EMB2279, AT4G04670, PP2-B12, AT1G53282, AT3G56480, PLL1, NTT, AT4G27745, AT3G60800,
AT1G05120, SUMO1, AT3G02320, SPL5, AT1G24330, NDB4, AT3G60080, AT4G18850, AT1G27200, AT4G08160, AT2G16240, CR4, AT5G53750, AT2G41330, WRKY24, AT5G16470, AT2G32340, HSF1, MAKR2, AT1G45180, LCR47, AT1G36942, AT2G34380, MSL6, AT1G55800,
AT2G15590, AT1G78520, SYP61, DGL, TIM, AT5G13210, BPC3, AT2G10975, FRS7, NRT1:2, AT5G16070, AT4G37550, AT2G24990, AT3G10915, ALE1, AT5G14160, A/N-InvB, AT1G04090, MSRB2, AT2G39400, AT5G41350, WRKY59, CUL1, MYB104, AT4G29070,
AT3G59590, AT5G47980, AT5G64735, AT5G22270, AT1G79480, AT3G46570, AT4G16000, AT3G08762, RABA1d, AT5G10750, LTI30, AT5G45910, HSFA2, AT3G54070, NPG1, LCBK2, PRA1.H, DL1C, AT4G39720, AT5G23350, AT1G80170, MPK16, NLP7, CLPP3, PSAG,
AT1G59833, AT1G73660, NAS4, AT4G12790, SRS5, LCAT3, ckl5, AT3G23255, AT4G37100, TCP4, AT3G09980, SRS6, AT5G01850, WOX13, SFH3, AT2G37200, AT1G53010, NAC103, AT1G77480, AT4G08170, AT1G76120, AT4G27560, AT1G20135, AT1G67590, AT5G25240,
TRFL3, AT1G57760, AT4G25580, AT2G40004, HCF164, AT2G31820, AT5G55950, AT1G20540, NRB4, MIR169l, AT5G50011, ARAC9, AT3G14100, AT3G58770, CDS1, AT4G19740, TIM17-3, AT1G76700, EDA16, AT1G11120, VIIIA, AtS40-3, AT5G26190, AT5G07800, ELC-Like,
AT5G66370, AT1G09812, ATK4, AT1G13670, TRFL10, CAND1, BGLU11, NAC3, AT5G67490, ANX2, TTL1, AT1G76190, MIR157b, AT4G13990, AT3G50040, AT5G57410, AT4G37690, AT3G47910, AT2G42910, AT2G20725, NRAMP3, AT3G63450, DRT101, AT2G31110, AT3G62930,
AT1G52700, AT4G29560, PRP4, CPN60B, AT3G57720, AT4G17180, AT1G44830, SLAH2, AT4G17486, PG1, AT1G20823, SHP1, CYCD3;2, GOA, RLP37, AT1G70150, AT1G53360, CYP71A25, AT1G64610, AT4G18260, AT5G65170, AT1G62210, GulLO3, MIR394a, AT5G64030,
AT1G15757, STN1, PME3, VAMP713, PEX19-1, AT3G15357, VAR1, MTHFR2, AT1G43171, AT2G38370, bZIP2, AT2G30700, SWEET12, FATB, AT3G06330, AT3G03730, AT3G17370, AT2G32820, AT1G65845, KTF1, AT4G37290, NRT1.8, GDI1, AT3G53380, ECT1,
E12A11, AT2G35585, AKINBETA1, SGR9, AT5G23830, AT5G24230, AT2G24755, AT2G23070, AT4G19050, AT3G14170, AT1G19160, THO1, AT5G12150, AT2G42030, CYP704B1, AT5G16700, AT2G33170, AT4G12115, ASE3, AT5G20600, AT1G20220, AT5G23405, AT4G30040, AT3G17560, AT4G04180,
AT3G22100, AT5G16460, AT5G05965, MIA40, FLA12, PGM2, NRS/ER, MIR856, AT3G16280, FUG1, AT5G54460, AT3G54390, AT3G46720, AT4G14548, AT2G25970, AT5G05020, ARF17, AT4G24025, bZIP6, TH8, CYP71B36, RR2, emb2737, AT3G09630, AT3G52900,
AT5G33370, iqd2, AT5G06020, AT3G59540, AGL28, CBF4, AT2G13510, AT5G10970, AT5G42370, AT1G78180, AT5G06060, AT5G48020, DJ1A, AGD2, AT1G05930, GRP18, AT1G30280, AT5G05190, AT3G14840, AT1G12330, AT1G64840, SPI, AT2G32850, AAE11, AT2G30160,
Fh5, AT3G14190, AT4G32960, AT3G05975, MUB4, AT1G62270, AT1G47680, AT1G33830, GRF4, AT1G52300, ARO4, AT4G01020, MIR166b, SEOa, NINJA, AT4G22770, AT1G76350, AT3G20260, AT1G09400, AT1G79620, XCP2, AT3G61820, AT4G15700, AT1G75400, AT5G40710,
TOM22-V, XCP1, AT4G28800, AT5G40600, AT3G60980, AT1G49475, AT5G50915, AT1G07210, SON1, AT2G33490, RanBPM, AT3G07025, GATL10, AT5G41605, AT2G16220, AT1G14990, AT5G25770, AT5G56880, AT1G61370, AT5G46980, MSS3, AT2G27420, AT2G17110, AT5G58375, AGL71,
AT1G03400, AT2G43760, AT4G00895, AT5G62576, AT5G07980, AT5G57130, AGL65, AT5G23100, LCBK1, AT3G62422, AT2G46630, AT3G17490, AT3G54550, AT3G16010, SIR, AT3G52072, AT1G05670, AT3G53065, PAP29, AT1G18415, AT1G27220, AT5G26617, CYP90D1, AT4G08176, AT3G02160,
AT3G52240, RCI2A, GN, ckl7, TPR10, AT5G49140, AT1G67105, AT2G24440, AT4G01460, IQD29, AT4G19925, SPX1, NIK1, AT5G63020, SOB3, AT1G67340, AT1G31910, CYCA3;3, LARP1a, AFB4, SCR, AT4G32620, AT2G14830, LCR26, AT4G10265,
AT3G03700, ABI1, AT4G15430, SQE3, MIR166d, PGK1, AT3G59570, AT1G54220, WLIM2b, AT3G42940, AT5G46910, LCR69, AT2G28540, AT5G55580, AT2G32210, RING, AT4G14290, CXE5, KCS10, AT3G28695, AT3G30235, AT1G57850, GAPCP-1, AT4G19400, AT3G57780,
AT2G14070, PTAC6, AT1G77830, AT1G05710, LAX1, AT5G60400, AT4G25170, UNE1, AT5G22540, RLP48, CYP76C5, AT5G11370, MIR398a, AT5G63220, AT1G58060, AT5G13370, BZIP25, RDR1, AT3G55410, MYB16, AT1G66460, OTP51, KEA4, IQD5, DREB2B,
AT5G39020, AT3G18470, AT1G27690, AT5G63680, LEW1, AT5G07580, AT1G50080, AT5G19190, AT3G22580, AT3G10185, AT4G28775, NRPB5, AT3G61010, AT2G22720, AT2G17810, AT3G02560, AT2G26160, CRF6, AT1G60640, AT5G06010, AT5G44960, AT5G56920, MAP65-4, PSK4, AT3G51710,
MIR160a, AT5G07152, ddf2, TCP24, AT1G61320, RPS4, OPT2, AT5G40540, PRL, AT4G17370, EHD1, AT1G80831, AT5G19960, SRG1, AT2G19802, CAM5, AT3G23200, VPS34, DOF2, MPK1, PAC1, PHT3;3, ABCI14, TLP9, GR-RBP3,
AT5G63905, AT1G76994, AT3G01175, CUL3, Tic20-IV, NAC101, AT5G61470, AT1G19370, AT2G37220, NAC088, AT3G20930, AT1G33110, AT2G36650, PRMT7, AT1G16630, CTR1, AT5G49280, SPP2, GSK1, EXPA15, AT5G10570, NAC049, AT2G34140, EMB1865, AT5G51620,
WRKY17, AT5G59360, AT3G22520, AT3G13062, ARK3, AT1G10140, AT1G72210, AT3G52490, AT5G24250, SIP4, CHX9, AT2G47120, TPR16, HAC5, AT5G51110, MCM10, AT5G14910, DPBF2, emb1441, ERF5, AT5G32440, IDD7, CRK3, RGF1, AT1G18871,
AT5G37160, AT4G18220, RABA1c, AT4G37180, TSL, ENDO2, AT1G19010, AT1G51580, BBX15, TBL11, AT3G22270, AT5G20700, AT5G46915, AT1G62790, AT1G71060, AT2G27310, AT5G07940, AT2G19010, AT2G20780, AT4G33980, AT5G29054, MYB33, AT1G53780, SP1L3, AT2G02720,
AT1G06149, AT1G48195, AT3G44690, UPB1, AT2G37030, AT2G26380, AT2G37362, AT5G56120, AT5G35475, FP6, AT3G44960, GSTF11, ECHIA, AT1G18070, AT3G16230, AT1G58280, AT5G47620, AT3G55640, AT1G13605, ROPGEF11, AT1G63480, CHR38, EPS1, AT3G09540, AT3G23680,
ERD6, AT1G03540, AT1G29790, AT4G25790, AT2G28140, PIR121, AT5G65040, AT5G19210, MIR162b, MORF3, AT2G16018, AT3G53930, PMAT1, UMAMIT41, VAM3, DGK6, NF-YA5, NST-K1, AT3G58240, AT5G38790, GLR2.4, AT1G53035, AT3G54740, AT2G43320, AT2G27130,
AT1G04320, AT1G13040, MIR156e, GIP2, WIP3, MRLK, NIP3;1, AT4G28915, SPL2, HLL, AT2G18193, GSTL1, RLP29, AT4G19890, PEX12, AT1G05910, CYCA2;1, MLO2, ATGP4, AT5G55830, BRX-LIKE3, AT1G17830, AT1G52420, PPC3, TRXF1,
AT3G22022, BOP2, AT1G58055, AT3G56600, SUVH1, AT1G22170, IRX9-L, LCR16, LCR59, LAC8, SK41, AT1G72010, AT4G19200, AT4G18440, RXF12, SR, emb1997, FRA3, AT3G28870, WPP3, AT3G16940, AT5G58610, AT2G34290, AT5G38197, LBD35,
AT1G31940, AT2G45820, AT1G21835, GSL03, AT1G58400, AT5G49350, AT2G20721, AT5G39581, AT1G71695, AT1G28000, AT5G45920, AT4G04980, AT3G05858, BBX21, AT3G09550, AT1G02290, AT5G24220, TET5, AT5G10290, AT2G23940, AT5G22190, AT1G32928, SPDS1, NIP1, NPQ6,
AT5G65980, AT1G43690, AT3G54630, AT1G64195, IDD16, AT1G61840, PAP19, AT2G15280, ERF13, AT2G29910, AT3G51320, AT5G24180, MYB26, AT3G50050, AT1G77660, AT2G47210, AT1G22730, AT2G40650, UBC20, FMO, Tic22-III, AT5G04310, SUB1, ENODL16, AT1G66080,
AT5G55770, ATMPK13, HIR2, AT4G21903, HLECRK, AT3G43623, CYP71B12, CNGC5, CDPK6, ARGAH1, AT5G01300, CRF12, LPPbeta, PSK5, CSTF77, AT3G02070, AT3G10610, BAN, AT3G50810, AT1G77890, AT4G37880, AT3G04700, AT3G49480, FBP7, SFR6,
AT4G12850, AT4G23040, AT5G51190, AT3G59926, AT1G43910, ARI15, AT5G20740, AT3G50650, LATE, AT4G14820, AT1G68238, AT4G11450, AT1G13830, AT5G53420, MC9, AT1G49170, SCPL15, AT1G10120, BSK7, SERK1, AT4G16580, AT5G41760, AT3G26020, AT3G45210, AT5G02430,
AT1G25320, AT5G53140, AT4G30350, AT4G39870, NHL25, AT1G28630, ATMYC1, QWRF8, NKS1, AT5G66710, bHLH121, BUBR1, AT5G58000, SDS, PLDP2, AT3G43430, AT3G09570, RSL4, AT3G57950, EP3, AT3G26760, DAC, WAKL1, SERAT2;1, AT4G27810,
AT4G07786, AT4G34540, AT3G02620, AT4G32350, SLY2, ECA4, AT1G77290, AT5G18640, FAC1, VGDH1, LCR3, AT3G47800, TBP2, MSL10, THX, AT5G29613, AT4G22560, AT5G18404, AT1G06450, AT5G34930, AT1G13920, ROP2, AT1G80450, AT1G69910, BIK1,
MYB84, AT4G37080, ENODL19, EMB2719, AT5G61412, AT1G50820, AT2G17036, AT2G18480, AT4G33480, AT4G15660, AT1G70110, AT4G04925, AT1G34050, KNAT5, AT3G13990, AT2G35170, CSY5, AT4G09100, AT2G18070, CDI, AT5G42660, AT5G40000, AT2G39560, AT2G16210, AT2G03938,
AT1G51805, AT3G52748, AT1G11160, AT3G03020, RTFL18, AT1G61180, AT1G25510, AT5G26220, GATL5, AT4G36270, AT2G18750, AT5G58950, AT2G41451, RHD6, CPK33, AT2G22730, AT1G14205, AT2G36026, AT5G46780, AT2G43018, AT1G55207, AT2G33360, RBX1, OBP3, MYB6,
AT3G56540, AT4G22170, AT3G51057, COPT3, XYP2, AT5G01870, AT2G04305, AT2G18910, AT4G30330, AT1G52820, AT1G66480, AT4G18380, LETM2, AT4G02660, AT1G47310, AT4G12150, AT1G30050, BCA3, AT1G76660, GBF1, SCO3, AT3G51130, AT5G51840, PCR11, KCO2,
AT5G49320, AT4G03010, BAM2, AT5G46500, ALDH6B2, AT2G45460, AT1G08890, DCL1, AT3G60590, AT4G36860, AT2G24310, AT5G04500, AT2G44760, AT2G32785, AT5G44910, AT3G43833, AT2G05914, PVA12, GDU4, AT4G13360, AT1G68470, AT3G08030, AT5G11330, AT2G38304, AT1G26730,
AT1G05562, AT2G20050, AT1G64330, AT3G04350, UBC31, AT2G43795, RHM3, AT5G49440, ARASP, AT1G80930, NAC070, AT2G22145, MTM1, AT2G39851, AT3G52230, AT5G01050, AT2G19796, MYC2, AT1G62310, AT4G19410, QS, ANTR2, NRPC2, AT3G46990, AT5G64401,
AT4G04460, AT3G12345, AT1G23910, AT1G04330, JR1, CCB1, IPS1, AT5G04780, AT5G27530, AT1G02150, AT2G33435, TRM28, NAC100, AT1G17780, AT3G06142, AT1G01830, AT1G77840, PEX22, GH9A1, AT5G02640, AT5G01020, AT3G27350, WOX7, AT3G16160, NRT2.3,
ATL5, AR192, CRN, AT4G00840, AT4G37210, AT2G43535, AT2G23700, AT2G37100, AT3G21390, VEL1, AT3G16560, AT5G46850, AT5G42910, AHL22, AT1G58070, KAN2, AT3G17800, AT1G09660, AT1G13630, BZO2H3, UBP1A, AT2G48075, RCAR3, ABIL2, AIR9,
ACL5, AT1G45403, SSI2, AT1G26798, AT4G17540, AT4G03260, SRO5, ORC6, PP2-A2, EMB3101, AT5G65575, AT1G28710, AT2G37930, AT4G35985, AT1G24650, AT1G78190, PDE135, AT1G42980, UBC14, AT1G61090, AT5G09462, AT5G46871, AT4G08460, ZAT11, AACT1,
AT1G56415, AT5G62900, SUS1, SNRK2.2, AT1G77400, AT1G29670, GGT4, AT3G28530, AT1G72890, AT1G11220, AT2G33620, TRM21, AT5G61520, AT5G66211, AT2G22482, GAD, AT3G48180, AT3G61690, AT3G28715, VPS46.2, AT1G25530, AT4G18520, AT1G71410, AT3G01490, LCR68,
APK1A, AT3G55930, AT1G47497, AT5G21910, BAG7, AT5G01660, AT1G23000, ACBP3, RTFL7, PGP1, AT3G18960, AT1G22230, PBL1, AT2G43530, AT4G17760, AT2G16245, AT2G03850, NTRA, bZIP7, TIM50, AT1G79980, AT5G03820, AT1G14518, HB20, AT1G64140,
AT3G13594, PUM3, AT1G62250, AT5G03130, UBP18, SPL7, AT5G27550, AT5G47190, FZR2, GSTU26, ARF2, AT2G34655, AT5G59210, NTL9, FLA10, AT1G70250, AT1G12450, AT3G26460, AT1G63430, AT3G59440, AT3G02315, NAC004, CF9, AT2G18240, AT5G14770,
GAE3, GH9B18, RLP38, AT1G69990, EXPA4, FQR1, CYP702A8, AGL20, AT5G53270, AT3G46880, AT1G15240, MYB98, AT1G20760, LCR82, SNAP29, HSP60, AT1G71015, KAN3, AT1G23700, SIRB, AT4G23895, AT1G78810, AT4G31460, AT1G75050, SDR5,
AT3G63480, AT2G30115, MSL9, chx28, AT5G58390, AT4G09640, AT5G37710, AT5G49334, DAD1, EXL2, GolS1, AT1G04990, AT5G66053, AT3G49540, iPGAM1, MEE45, AT5G44400, AtIPCS2, NUDT11, AT4G39290, PTF1, SPX3, PUX1, BLI, SHP2,
AT3G17920, MBD9, AT5G13760, AT5G52430, UBA1A, AT1G48670, AT4G18465, AT3G54760, UBQ10, AT5G17850, EMB3006, AT3G13898, AT3G49710, AT2G47200, AT2G47820, AT1G59710, SRF7, CSLB03, AT1G51480, GOS12, VCL1, DGK2, AT4G04200, COB, AT3G16330,
AT5G01910, AT5G55856, MLO12, DIN11, AT5G22810, AT3G22810, MYB69, AT2G17170, AGO6, AT2G30350, AT5G15000, AT2G19180, SOB5, GLR1.3, AT3G18600, AT3G19035, AT5G60190, AT2G19210, NCLPP7, KNAT4, AT5G55270, AT4G28930, ECT11, AT3G03440, AT1G79020,
AT3G12430, APR2, AT4G20115, PHR1, FAS2, AT5G01990, AT4G00880, AT5G12043, GSTU10, AT5G08139, AT2G47670, FAF4, PLC9, AT1G53790, BEL10, CCMH, SETH2, AT2G35820, AT5G40830, AT1G33480, AT2G22930, AT4G27620, AT3G26750, AT3G13770, EIF4A1,
AT2G22050, HB23, AT1G48150, AT1G49200, KIN10, ADT2, DAR6, AT5G26740, AT4G01860, AT3G47560, bHLH11, AT4G01760, ATSERAT3;1, AT1G09410, PROPEP4, MCM5, AT3G55290, AT2G21680, AT1G53980, AT3G59695, MIR407, AT3G57120, AARE, MYB49, CRK19,
AT3G58630, EDS5, AT5G53320, AT1G07580, eIF6A, AIF1, AT2G28440, AT1G71420, IPP1, AT5G09445, CRF11, MIR166f, FIP1[V], EXO70F1, AT1G53785, EEL, JMJ18, AT5G58784, MUR4, AT3G22020, AT4G27360, ERD2, TMN1, AT1G60160, LPP3,
AT2G03932, DECOY, SCE1, AT1G73875, AT5G03180, AT1G18440, AT2G14835, AT5G66440, AT4G30790, AT1G43666, NEK4, TGA7, AT3G29255, GLR3.6, AT1G18745, VAMP725, NPR1, AT1G33900, AT4G32105, AT5G45475, AT4G38215, PNP-A, AT3G08650, PUM8, LUG,
AT5G37740, AT2G03770, LBD4, AT3G33187, AT2G17540, AT4G31830, AT3G62460, HB1, AT4G15790, AT4G38730, AT1G26850, AT2G40520, EDL3, LKP2, AT1G63855, AGG2, AT5G65920, RLP56, DFO, CYCB1;4, GA2OX2, HB53, AT1G33475, AT1G27385, CLC-B,
AT1G53070, AT1G43680, AT4G05170, OVA1, MSL5, NAC083, ATSPS4F, CLE4, ATCSA-1, ABCC3, AT5G11990, TMKL1, DPMS3, RUP1, AT3G14560, AT5G02610, ABCB28, AT5G14370, AT3G12760, AT5G41310, VIK, AT3G05152, AT4G12405, VAL3, AT3G47120,
AT4G01960, PDLP6, AT1G21350, AT1G03620, AT2G34000, AT1G07690, AT1G04030, AT3G44080, AT3G27416, AT1G78480, AT3G28250, NPY2, AT5G07040, AT5G58930, MYA1, AT1G61350, HTA11, AT5G36925, scpl17, AT1G13480, AT3G12950, RLP16, AT2G41640, TRN2, AT2G45540,
ENT4, AT3G46300, AT3G27415, GLR2.5, AT5G23027, ANT, UGE3, AT1G77460, AT5G22780, AT5G08780, PWP2, AtRZ-1b, WRKY29, MYR1, AT4G27740, CLE22, AT1G51355, AT1G22700, UMAMIT1, AT3G06660, CYP81G1, AT3G50695, AT1G61080, DPB, RHD1,
AT3G02220, AT2G29770, AT4G09130, AT1G71866, PKR2, DELTA-OAT, AT3G60070, AT2G41980, AT3G26000, NPY5, AT2G24040, AT5G43200, DA1, AT5G44220, AT4G13820, PTL, MNS2, AT4G14250, AT3G56180, AT2G05540, AT3G09970, REP, ENODL14, AT4G32990, TRFL6,
AT5G28491, AT1G76360, AT4G05632, AT2G48020, AT4G36750, WRI1, AT4G25433, AT2G26692, NET1D, AT3G45248, AT5G37250, ACR8, AT3G03240, AT2G28010, UNE9, AT3G59740, MUM2, AT4G36180, EDA21, AT1G72960, AT3G02770, AT4G27980, RAD23D, MAM1, AT1G02110,
AIG2, SARD1, AT1G14200, AT4G11270, AT2G43090, AT1G51110, AT5G24940, BGLU41, ckl10, AT3G53580, AT1G09460, AT4G28330, AT3G05570, AT3G16220, SUVR2, AT5G63490, AT5G59050, AT4G15260, AT5G12320, AT2G24020, CYTC-2, ATM, AT1G48540, AT1G54460, MIR159b,
AT3G16760, NAC057, IAR4, AT1G18950, MIR166c, GPP1, AT5G01950, AT1G04500, D27, AT5G05210, RTFL19, AT1G05150, AT3G22670, AT5G22860, ABC1, AT1G13940, AT1G69350, GH9B8, AT1G55950, AT4G01130, DGK4, AT5G03310, AT5G49250, GSTU25, AT1G33840,
ACYB-2, PP2-B4, AT1G06890, LHCA4, AT1G49360, CYP722A1, AT5G38700, UXS6, AT2G20060, AT5G58900, IQD14, MAT3, AT4G30250, STP4, DELTA-VPE, AT3G07180, HAE, AT5G57535, AT4G30260, AT1G31760, AT2G01710, AT1G50760, AT4G16447, AT4G26490, AT4G19950,
AT2G42080, AT3G61490, CPSF160, NAC044, AT1G22110, AT3G15430, AT1G76800, AT5G48900, PRF1, HDG11, AT1G71900, AT4G32250, ChiC, AT4G26410, AT5G56220, AT4G13130, AT4G16745, TGA9, AT3G20898, D6PK, AT3G60850, TAP38, BPM6, AT1G28580, UNE15,
AT1G78265, WRKY57, AT5G53570, AT4G37860, JAZ10, AT3G04000, AT5G24570, NADK1, EMB2217, AT3G57400, AT1G73390, SNRK2.4, AT1G05730, AT1G03050, AT1G69360, NGA1, GUT2, AT5G47540, AT1G21530, AT3G06620, MPK20, AT1G78890, CYP78A8, MAKR5, AT2G36220,
AT2G01818, AT2G45360, AT3G54780, CYCB2;2, AT3G04600, AT4G32000, AT5G45190, AT2G03630, AT5G13090, AT5G11780, CUC1, AT2G24250, AT3G01810, AT4G32140, AT5G20840, AT5G19430, AT1G21651, BPC1, AT5G64250, REV3, AT5G17270, AT3G24542, MOT1, NIP2;1, AAC1,
AT1G22610, MYB47, DREB19, AT4G11400, AT5G48660, ADF10, AT5G25960, AT3G04040, AT3G60310, AT4G20800, PP2-A13, AT3G14172, IDN2, UBA1, CRCK1, AT1G11925, AT5G11960, AT1G45243, AT2G40480, AT3G12915, AT5G10950, AT3G05936, AT3G25660, XIP1, APRL6,
AT4G22350, AT2G30620, AT1G11370, AT4G01600, AT3G29036, AT5G50220, CYP71A13, AT5G60650, AT5G48370, AT4G02860, AT5G40250, AT1G14340, AT3G57880, MYB3R2, AT3G13277, CNGC15, NCBP, ERG28, AT5G19875, LINC3, TBL28, AAP7, AT4G24231, SAUR36, AT1G68820,
AT5G55510, AT5G63410, AT1G11550, EMB2794, FLK, AT3G01380, CIPK8, AT3G51325, CLE25, AT4G29950, AT4G13918, AT3G20230, AT1G13607, AT5G12310, AT3G05500, AT1G23230, AT1G44890, MIR169e, PBC2, AT3G29830, SPK1, AT3G13820, AT2G20723, AT1G26720, AT3G57460,
TOM20-3, AT3G63006, AT3G03500, RTFL2, AT1G31319, BON2, AT3G14250, AT5G17073, RAC10, AT2G46460, AT3G23960, ESR1, HVA22C, AT4G31660, RAD23C, ARR15, AT5G17630, MC8, CYP708A2, AT2G39280, MEF7, AT1G62870, AT5G09460, AT2G17760, BARS1

Family: C2C2dof
GEO sample: GSM1925204
